Organism: Mus musculus
Source: UniBind robust binding sites (part 2 of 7)
Method: ChIP-seq peaks with a well-placed motif match, within 1000 bases of a transcription start site; from most of the collection's experiments

Genes with a site, most supported first, continued:
4933430I17Rik, Rgs3, Whrn, Trim32, Mpdz, Zdhhc21, Ttc39b, Snapc3, Dennd4c, Focad, Klhl9, Gm26566, Cdkn2b, Ift74, Jun, Junos, Nfia, Tm2d1, ENSMUSG00000088548, Usp1, Itgb3bp, Pgm1, Dnajc6, Pde4b, Mier1,
Dnai4, Usp24, Dhcr24, Cimap2, Ndc1, ENSMUSG00000028612, Zyg11b, Orc1, Prpf38a, Zfyve9, Txndc12, Btf3l4, Nrdc, Eps15, Rnf11, 9630013D21Rik, Cdkn2c, Elavl4, Agbl4, Bend5, Spata6, Foxd2, Foxd2os, Dmbx1, ENSMUSG00000028700,
Lurap1, Gpbp1l1, Nasp, Prdx1, Mutyh, Toe1, Urod, Hectd3, Ptch2, Btbd19, Plk3, Rps8, Gm26330, Snord55, Tmem53, Armh1, Eri3, Kdm4a, Ptprf, Ebna1bp2, Cfap57, Slc2a1, P3h1, AU022252, Ybx1,
Gm37817, Ccdc30, Ppcs, Zmynd12, Foxj3, Frg2f1, Foxo6, Scmh1, Kcnq4, Nfyc, Smap2, Rlf, Mycl, Trit1, Hpcal4, ENSMUSG00000087307, Ndufs5, Akirin1, Mycbp, ENSMUSG00000084757, Sf3a3, Gm12915, Mtf1, Cdca8, Airim,
Gm32371, Gnl2, Meaf6, Gm12932, Oscp1, Lsm10, Stk40, Map7d1, Adprs, Ago3, 5730409E04Rik, Psmb2, Sfpq, Dlgap3, Srsf4, Epb41, Oprd1, Rcc1, Phactr4, Sesn2, Gm12981, Xkr8, Stx12, Gm13033, Fam76a,
Wasf2, Gpr3, Tmem222, Wdtc1, Nudc, Pigv, Arid1a, Hmgn2, Ubxn11, Cep85, Zfp593, Pdik1l, Ldlrap1, Tmem50a, Rsrp1, Syf2, Clic4, Srsf10, Pnrc2, Pithd1, ENSMUSG00000066178, Hspg2, Rap1gap, Alpl, Eif4g3,
Sh2d5, Kif17, Ddost, Pink1, ENSMUSG00000098364, AB041806, Fam43b, Mul1, Otud3, Htr6, Micos10, Capzb, Akr7a5, Slc66a1, Ubr4, Iffo2, Igsf21, Cplane2, Spen, Plekhm2, Agmat, Dnajc16, Fhad1, Prdm2, Vps13d,
Miip, Fv1, Mthfr, Clcn6, Agtrap, Tardbp, Camta1, Zbtb48, Nol9, Tas1r1, Plekhg5, Icmt, Rpl22, Chd5, Kcnab2, Nphp4, Ajap1, Dffb, Cep104, Lrrc47, Ttc34, Hes5, Gm20421, Rer1, Morn1,
Prkcz, Cfap74, Slc35e2, Mib2, Fndc10, Ccnl2, Mxra8os, 9430015G10Rik, Agrn, Samd11, ENSMUSG00000111895, Fam133b, Gm43017, Gatad1, Akap9, Cdk14, Cldn12, Cfap69, Steap1, Rundc3b, Tmem243, Grm3, Gnai1, Magi2, 4921504A21Rik,
Gm29254, Ptpn12, Pmpcb, Psmc2, Dnajc2, Orc5, 6030443J06Rik, ENSMUSG00000106269, Rint1, Tomm7, Hycc1, Klhl7, ENSMUSG00000086769, Agap3, ENSMUSG00000104190, Drc11l, Chpf2, Rheb, Prkag2, Dpp6, Insig1, En2, Cnpy1, Rnf32, Ube3c,
Dnajb6, ENSMUSG00000053121, Drc1, Dpysl5, Mapre3, Agbl5, Ost4, Slc5a6, Atraid, Cad, ENSMUSG00000101678, Gtf3c2, Eif2b4, Snx17, Ppm1g, Ift172, Zfp512, ENSMUSG00000106950, Mrpl33, Rbks, Babam2, Ppp1cb, Gm43312, Pisd, Fam53a,
ENSMUSG00000097271, Slbp, ENSMUSG00000106834, Nelfa, Nicol1, Nat8l, Mxd4, Zfyve28, Cfap99, Rnf4, Add1, Mir7036b, Nop14, Grk4, Htt, Rgs12, Acox3, Sorcs2, Tada2b, Cfap184, Tbc1d14, D5Ertd579e, Bloc1s4, Gm43701, Wfs1,
Evc, Stx18, Nsg1, Zbtb49, Lyar, Rab28, Bod1l, Cpeb2, Prom1, ENSMUSG00000072962, Ncapg, 1600023N17Rik, Lcorl, ENSMUSG00000105459, ENSMUSG00000029089, Anapc4, Tbc1d19, Stim2, Tbc1d1, Klf3, ENSMUSG00000097640, ENSMUSG00000106205, Wdr19, Rfc1, N4bp2,
Nsun7, Apbb2, Tmem33, Gm40314, Kctd8, ENSMUSG00000093129, Guf1, ENSMUSG00000107291, Slain2, ENSMUSG00000052154, Fryl, Usp46, Chic2, Pdgfra, Cep135, Srp72, Spmap2l, Hopx, ENSMUSG00000087541, Polr2b, Noa1, Cenpc1, Ythdc1, Rufy3, Grsf1,
Slc4a4, Cox18, Mthfd2l, Cdkl2, G3bp2, Sdad1, Fam47e, Ccdc158, Shroom3, 2010109A12Rik, Ccni, Ccng2, Bmp2k, Gm9484, Cfap299, Hnrnpd, ENSMUSG00000098711, ENSMUSG00000098793, 5430416N02Rik, Gm42690, Lin54, ENSMUSG00000088742, Gpat3, ENSMUSG00000087611, Ptpn13,
Mir5619, Gm43545, Lrrc8b, Lrrc8d, Zfp326, Hfm1, Btbd8, Dipk1a, Ccdc18, Tmed5, Dr1, Pigg, Gm43081, ENSMUSG00000072769, Atp5me, ENSMUSG00000118523, Idua, Dgkq, P2rx2, Fbrsl1, Gm42596, Ddx51, Noc4l, Ep400, Gm15559,
C130026L21Rik, Miat, ENSMUSG00000099010, Tfip11, Srrd, Hps4, Gm43758, Gm27004, 2900026A02Rik, Ficd, Gm42797, Svop, Usp30, Fam222a, Tchp, Gm57857, 2210016L21Rik, Unc119b, Mlec, Coq5, Dynll1, ENSMUSG00000086368, Srsf9, Triap1, Gatc,
Msi1, ENSMUSG00000107353, Gcn1, Rab35, 1110006O24Rik, Bicdl1, Suds3, ENSMUSG00000086047, Pebp1, Wsb2, Rfc5, ENSMUSG00000086075, Gm42545, Tesc, Ddx54, Rita1, Cfap73, Rpl6, Gm26205, Hectd4, Gm42020, Naa25, Tmem116, Erp29, Mapkapk5,
Adam1a, Gm42878, Sh2b3, Cux2, Tctn1, Pptc7, Vps29, Rad9b, Fam216a, Gpn3, Anapc7, Atp2a2, Ift81, Anapc5, Rnf34, Kdm2b, Tmem120b, AI480526, 4932422M17Rik, Psmd9, Cfap251, Lrrc43, Gm15751, Diablo, Clip1,
Gm43797, Zcchc8, Rsrc2, Kntc1, Ogfod2, ENSMUSG00000085433, Pitpnm2, Cdk2ap1, Kmt5a, Rilpl2, Rilpl1, Gm43034, Ddx55, Tctn2, Atp6v0a2, Dnah10, ENSMUSG00000106082, Ccdc92, Zfp664, Rflna, Ubc, Gm10382, Dhx37, Gm43752, Slc15a4,
Gm43474, Stx2, Ran, Nipsnap2, Chchd2l2, Tpst1, Kctd7, Galnt17, Auts2, Gm28616, Gtf2ird2, Gm42884, Rfc2, Eif4h, Cldn3, Wbscr25, Bud23, Dnajc30, Mlxipl, Tbl2, Hip1, Rhbdd2, Styxl1, Mdh2, Lrwd1,
Alkbh4, Orai2, Col26a1, Ift22, 4933404O12Rik, Plod3, Znhit1, Ap1s1, Gnb2, ENSMUSG00000090873, Sap25, Agfg2, Ppp1r35, Ap4m1, Mcm7, Trappc14, 6330418K02Rik, A430033K04Rik, Pdgfa, Prkar1b, Dnaaf5, ENSMUSG00000086873, Get4, Gpr146, Chlsn,
Mafk, Psmg3, Gm26938, Snx8, Ttyh3, Iqce, Brat1, Amz1, Gna12, Ap5z1, Radil, Slc29a4, Tnrc18, ENSMUSG00000097559, Fbxl18, Fscn1, Kdelr2, Gm20635, Usp42, Eif2ak1, Bri3, Trrap, Smurf1, Zfp655, Usp12,
ENSMUSG00000104845, Gtf3a, Gm26597, Flt3, Pan3, Ubl3, ENSMUSG00000106899, Katnal1, Hmgb1, Tex26, Hsph1, N4bp2l1, Pds5b, Casd1, Sem1, Rpa3, Umad1, Gm45062, Nxph1, Thsd7a, Tmem106b, Tmem168, Gpr85, Foxp2, Tes,
Gm15473, Met, Capza2, Lsm8, ENSMUSG00000106874, Ing3, Fam3c, Ptprz1, Wasl, Zfp800, Gcc1, LOC118567373, Impdh1, Ahcyl2, Strip2, Smkr-ps, Nrf1, Klhdc10, 1700012C14Rik, Tmem209, Ssmem1, Cep41, Copg2, ENSMUSG00000085321, Mkln1,
Mkln1os, Podxl, Chchd3, Lrguk, Agbl3, Cyren, Mtpn, Dgki, Trim24, Ift56, Ubn2, Klrg2, Clec2l, Kdm7a, Gm49041, Mkrn1, Gm10244, Dennd2a, Braf, Tmem178b, Gm26833, Agk, Dennd11, Tpk1, Cul1,
ENSMUSG00000052241, Zfp398, Zfp212, Zfp777, Krabd3, Gm16630, Lrrc61, Repin1, Gm44965, Malsu1, Ccdc126, Nfe2l3, Tax1bp1, Gm43966, Creb5, 9130019P16Rik, Plekha8, Mturn, Gm28402, Znrf2, Nod1, Mindy4, 6430584L05Rik, Kbtbd2, ENSMUSG00000108080,
Herc3, Nap1l5, Tigd2, Smarcad1, Gng12, ENSMUSG00000053442, Rpia, Krcc1, Mir8112, Rnf103, Reep1, Sh2d6, Tcf7l1, Suclg1, Ctnna2, Tacr1, Htra2, Pcgf1, Mrpl53, ENSMUSG00000087578, Wbp1, 1700003E16Rik, Wdr54, Dctn1, Gm43890,
Mthfd2, Bola3, Nagk, Zfp638, Dysf, Spr, Rab11fip5, Cct7, Pradc1, Alms1, Tprkb, Nat8f1, Gm44089, Timcc, Snrpg, Tia1, Mxd1, Aak1, 2610306M01Rik, Cfap92, Efcc1, Gm44210, Rab43, Hmces, Gm26636,
Gm5577, Rpn1, ENSMUSG00000108010, Eefsec, ENSMUSG00000107561, Ruvbl1, Sec61a1, Gm44430, Mgll, ENSMUSG00000097730, Chchd6, Txnrd3, Cfap100, Iqsec1, Tmem43, Chchd4, Xpc, Lsm3, ENSMUSG00000045095, Kbtbd8, ENSMUSG00000085413, Tmf1, Foxp1, Shq1, Trnt1,
Crbn, Itpr1, Bhlhe40, 0610040F04Rik, Lhfpl4, Mtmr14, Brpf1, Gm43935, Ttll3, Prrt3, Brk1, Sec13, Tsen2, Tmem40, Rpl32, Snora7a, Plxnd1, Zfand4, Gm44103, Marchf8, Gm44957, Hnrnpf, ENSMUSG00000042087, Csgalnact2, Cacna1c,
Dcp1b, Adipor2, Wnt5b, Fbxl14, Erc1, Rad52, ENSMUSG00000097831, Kdm5a, Phc1, Pex5, Gm45234, Eno2, Gpr162, Chd4, Gapdh, Mrpl51, Ncapd2, ENSMUSG00000101191, Kcna6, Tspan11, Tead4, Tulp3, Gm26770, Tex52, Gm44596,
Magohb, Gm44958, Smim10l1, Lrp6, Mansc1, Crebl2, Gpr19, 2810454H06Rik, Wbp11, Ptpro, Eps8, Strap, Plekha5, Aebp2, Pyroxd1, St8sia1, Etfrf1, Dnai7, Tmtc1, Cnot3, ENSMUSG00000085039, Ttyh1, Leng8, D030047H15Rik, Dnaaf3,
Syt5, Gm44878, Ppp6r1, Hspbp1, Brsk1, Kmt5c, Ube2s, Shisa7, Nat14, U2af2, Gm45133, Zfp787, Gm45841, Gm36371, Zfp444, Zfp28, Peg3, Usp29, ENSMUSG00000098657, Clcn4, Mir5620, Zfp606, Zscan18, ENSMUSG00000109594, Zfp446,
Trim28, Ube2m, Mzf1, Napa, Zc3h4, Arhgap35, Gm29443, Ap2s1, Slc1a5, Dact3, 9330104G04Rik, Calm3, Pnma8b, Pnma8a, Pnma8c, Ppp5c, Mypop, Dmwd, Six5, Qpctl, Snrpd2, Eml2, Fosb, Ppp1r13l, Ppp1r37,
Relb, Tomm40, Lncob1, Zfp109, Cadm4, Zfp428, Pinlyp, Xrcc1, Rabac1, Dedd2, ENSMUSG00000108523, Erf, B9d2, Cyp2s1, Gm46015, Coq8b, ENSMUSG00000084974, Numbl, Sertad3, Prx, ENSMUSG00000087371, Ttc9b, Psmc4, Dyrk1b, Timm50,
Gmfg, Samd4b, Pak4, Fam98c, ENSMUSG00000099098, Ggn, Psmd8, Yif1b, Ppp1r14a, Dpf1, Zfp382, Tbcb, Polr2i, Syne4, Aplp1, Nphs1, Kirrel2, Arhgap33, Hspb6, Proser3, Mir9769, Kmt2b, Mir3569, Usf2, Gm17077,
ENSMUSG00000104113, Uba2, Pdcd2l, Kctd15, Cebpg, Gm45096, Nudt19, ENSMUSG00000097509, Ankrd27, Pdcd5, Dpy19l3, Gm30684, Zfp715, Iglon5, Zfp719, Zfp819, Lrrc4b, Josd2, Emc10, Garin5a, Nr1h2, Kcnc3, ENSMUSG00000109491, Akt1s1, Mir707,
Pnkp, Ptov1, Ap2a1, Prmt1, Scaf1, Pth2, Gys1, Ruvbl2, Plekha4, Ppp1r15a, ENSMUSG00000003271, Lmtk3, Cyth2, Gm45444, Grwd1, ENSMUSG00000110020, Kcnc1, Sergef, Gtf2h1, Hps5, Spty2d1, Gm32031, E2f8, Gm2788, Nav2,
Fancf, Svip, Cyfip1, Gabrb3, Gm38393, Snrpn, Snurf, Chrna7, Klf13, Mtmr10, Gm45212, Mphosph10, Mcee, Tjp1, Tars3, Pcsk6, Gm20684, Chsy1, Lrrk1, Asb7, Lins1, Lysmd4, 1700112J16Rik, Lrrc28, Arrdc4,
Rgma, Gm44686, Fam174b, St8sia2, Akap13, ENSMUSG00000059146, Mrps11, Mrpl46, Abhd2, ENSMUSG00000108387, Fanci, Mir9-3, LOC118567517, Kif7, Pex11a, Wdr93, Mesp2, Sema4b, Cib1, Gdpgp1, Ttll13, Ngrn, Vps33b, Furin, Wdr73,
Ap3b2, Whamm, Homer2, Sh3gl3, Gm45089, Efl1, Saxo2, Tlnrd1, Mesd, Gm49493, Cemip, Abhd17c, ENSMUSG00000097016, Tmem135, Gm44995, Ccdc81, Hikeshi, Crebzf, Ankrd42, Gm37008, Pcf11, Tenm4, Ndufc2, Ints4, Clns1a,
Rsf1os2, Tsku, Thap12, ENSMUSG00000086477, Wnt11, Uvrag, Gm45185, Dgat2, Map6, Rps3, Snord15a, Arrb1, Xrra1, Spcs2, Pold3, P4ha3, Ppme1, C2cd3, Arhgef17, P2ry2, Atg16l2, Inppl1, Lamtor1, Tomt, Lrrc51,
Pgap2, Rhog, Stim1, Fhip1b, Gm45885, Cavin3, Gm45667, Smpd1, Apbb1, Rrp8, Ilk, Mrpl17, Ric3, Lmo1, Stk33, 1700095J03Rik, Dennd2b, Rnf141, Usp47, Tead1, 4930543E12Rik, Bmal1, 1110004F10Rik, ENSMUSG00000087621, ENSMUSG00000108650,
Rps13, Gm44777, Pik3c2a, ENSMUSG00000108461, Nucb2, Arl6ip1, Smg1, 4930583K01Rik, Syt17, Itpripl2, Tmc7, Gde1, Ccp110, Knop1, Iqck, Thumpd1, Rexo5, Eri2, Lyrm1, Dcun1d3, Slc68a2, Cdr2, Hs3st2, ENSMUSG00000108351, ENSMUSG00000053081,
Usp31, Cog7, Gm44987, Ndufab1, Tnrc6a, Nsmce1, Katnip, Gtf3c1, Sbk1, Spns1, Tufm, Mapk3, Aldoa, Gm57854, Doc2a, Ino80e, Hirip3, Taok2, Prrt2, Zfp768, Zfp688, Orai3, Prss36, Fus, Zfp696,
Fgfr2, Ate1, Tacc2, Htra1, Acadsb, Ikzf5, Hmx2, Bub3, Chst15, Gm10584, Oat, Lhpp, Abraxas2, Zranb1, Ctbp2, Dhx32, Fank1, Adam12, 9430038I01Rik, Ppp2r2d, Mapk1ip1, Jakmip3, Stk32c, Lrrc27, Gm45328,
Inpp5a, Cfap46, Adgra1, Kndc1, Spef1l, Zfp511, Tubgcp2, Caly, Fuom, Bet1l, Ric8a, Sirt3, Psmd13, B4galnt4, Ptdss2, Lrrc56, Gatd1, Rplp2, Tspan4, Polr2l, Tollip, Brsk2, Mir3104, Mrpl23, Kcnq1ot1,
Phlda2, Cars1, ENSMUSG00000086828, Nadsyn1, Dhcr7, Cttn, Gm14376, Fadd, LTO1, Bc1, Tpcn2, Arhgef18, Pex11g, Mcoln1, Camsap3, Map2k7, Gm49320, Snapc2, Ctxn1, Arglu1, Mir7654, Myo16, 3930402G23Rik, Irs2, Col4a1,
Col4a2, Ing1, Arhgef7, Tubgcp3, 4931415C17Rik, Cul4a, Pcid2, Lamp1, Cfap97d2, Tdrp, Dlgap2, Cln8, Gm10060, 6820431F20Rik, 2610005L07Rik, Vdac3, Ikbkb, Ap3m2, ENSMUSG00000054822, Kat6a, Sfrp1, Gm16159, Letm2, ENSMUSG00000043794, Pomk,
Thap1, Erlin2, Plpbp, ENSMUSG00000091154, Brf2, Rnf122, Ppp2cb, Gsr, Gtf2e2, ENSMUSG00000049476, Saraf, Tnks, ENSMUSG00000054247, Cldn23, Prag1, AI429214, Tusc3, Fgf20, Micu3, Mir7666, Zdhhc2, Slc7a2, Mtus1, Pcm1, Sorbs2,
Ufsp2, Cfap96, Slc25a4, Cenpu, Stox2, Rwdd4a, Trappc11, Wwc2, Wdr17, Fbxo8, Cep44, Sap30, Mfap3l, ENSMUSG00000109930, Clcn3, Nek1, Sh3rf1, Msmo1, Klhl2, Tma16, Naf1, Csgalnact1, Zfp868, Zfp964, Pbx4,
Yjefn3, Ndufa13, Gatad2a, Slc25a42, Armc6, Sugp2, Homer3, Crtc1, Gm45546, Jund, ENSMUSG00000080058, Rab3a, Pik3r2, ENSMUSG00000100691, Mast3, Kcnn1, Ccdc124, Rpl18a, Ocel1, Nr2f6, Babam1, Abhd8, Slc27a1, Pgls, Fcho1,
Zfp709, Fam32a, Ap1m1, Klf2, Calr3, 1700030K09Rik, Cherp, Med26, Large1, Tom1, Gm45822, Hmox1, Nr3c2, 1700092C02Rik, Ednra, Ttc29, Pou4f2, Lsm6, Mmaa, ENSMUSG00000097174, Otud4, Anapc10, Abce1, Gab1, ENSMUSG00000109587,
Tbc1d9, ENSMUSG00000074228, Elmod2, Dnajb1, Gipc1, Mir1668, Mir8111, Misp3, Rfx1, C330011M18Rik, Dcaf15, Gm26887, Cacna1a, Ier2, Nfix, Gadd45gip1, Rad23a, Fbxw9, A230103J11Rik, Man2b1, Vps35, Orc6, ENSMUSG00000074178, Siah1a, N4bp1,
ENSMUSG00000098434, Gm2694, Cbln1, Heatr3, ENSMUSG00000055968, Mir7071, Gm45641, Gm45640, Rbl2, Aktip, Rpgrip1l, Fto, Irx3, ENSMUSG00000046413, Crnde, Bbs2, Mt2, Nup93, Psme3ip1, Rspry1, Arl2bp, Cx3cl1, Dok4, Ccdc102a, Adgrg1,
Katnb1, Kifc3, Zfp319, Usb1, Cfap20, Cfap263, Ndrg4, Setd6, Got2, Cmtm4, Dync1li2, Ca7, Gm33023, Rrad, Ciao2b, Cbfb, Phaf1, Tppp3, Zdhhc1, Pard6a, Enkd1, 4933405L10Rik, Gfod2, Tsnaxip1, Ranbp10,
Nutf2, ENSMUSG00000110586, Slc12a4, Slc7a6os, Prmt7, Smpd3, Cog8, Nip7, Cyb5b, Nqo1, Psmd7, Ap1g1, Cmtr2, Hydin, ENSMUSG00000097409, Ddx19a, Znrf1, Tmem231, Gabarapl2, Adat1, Maf, Dynlrb2, Cmc2, Cenpn, Atmin,
1700030J22Rik, Cmip, Mphosph6, ENSMUSG00000074065, Dnaaf1, Hsdl1, Meak7, Cotl1, Usp10, ENSMUSG00000092329, Cibar2, Gse1, Cox4i1, Emc8, Gm27021, Mthfsd, Fbxo31, Map1lc3b, Zcchc14, Banp, Gm27011, Cdt1, Trappc2l, Galns, Cbfa2t3,
Spg7, Chmp1a, Spata33, Spire2, Def8, Taf5l, Galnt2, Pgbd5, Arv1, Ttc13, Trim67, Exoc8, Sipa1l2, Map10, Ntpcr, Coa6, Rbm34, Pard3, Nrp1, Mir1903, Itgb1, Dync2h1, Dcun1d5, Tmem123, Cfap300,
Cep126, Cep57, Endod1, Cwc15, Kdm4d, Fut4, 1700012B09Rik, Panx1, Deup1, Slc36a4, Zfp26, Fbxl12, Pin1, Olfm2, Dnmt1, Icam5, Mir1900, Gm47079, Gm26592, Cdc37, Keap1, Kri1, Cdkn2d, Ilf3, Qtrt1,
Gm16853, Carm1, Yipf2, Timm29, Ldlr, ENSMUSG00000097155, Kank2, Prkcsh, Odad3, Zfp653, Gm16845, Gm49318, Matcap2, Rp9, Bbs9, Bmper, Dpy19l1, Gm47772, Dpy19l2, Septin7, Eepd1, Glb1l2, Jam3, Gm48801, Igsf9b,
Opcml, Ntm, Snx19, ENSMUSG00000111109, Aplp2, Nfrkb, Ets1, Hyls1, Pate2, Ei24, Fez1, Pknox2, Tmem218, Msantd2, Siae, Zfp202, Scn3b, Gramd1b, Ubash3b, Sorl1, Tbcel, Usp2, ENSMUSG00000111415, Mcam, ENSMUSG00000097617,
C2cd2l, H2ax, ENSMUSG00000105072, Gm48853, Hyou1, ENSMUSG00000111088, Bcl9l, Gm47205, Phldb1, Tmem25, Gm48702, Kmt2a, ENSMUSG00000110773, Il10ra, Cep164, Sik3, Bud13, ENSMUSG00000110864, Cadm1, Rexo2, Gm5617, Rbm7, Zbtb16, Ttc12, Pts,
Gm47077, Pih1d2, Nkapd1, Dixdc1, Sik2, Layn, Mir34b, Mir34c, Rdx, Acat1, Cul5, Gm16124, Elmod1, Tnfaip8l3, Gldn, Dmxl2, Cib2, Idh3a, Ube2q2, Etfa, Tspan3, Hmg20a, Peak1, Lingo1, Sin3a,
Man2c1, Man2c1os, Rpp25, Ulk3, Clk3, Nptn, Hcn4, Neo1, Bbs4, Celf6, Lrrc49, Kif23, Glce, Mir5133, Coro2b, Fem1b, Calml4, Pias1, ENSMUSG00000094201, Map2k5, Aagab, Iqch, Tipin, Megf11, Rab11a,
Dennd4a, Hacd3, Parp16, Clpx, Spg21, Rbpms2, Trip4, Csnk1g1, Usp3, Aph1b, Rab8b, Rps27l, Lactb, Vps13c, Ice2, Gtf2a2, Fam81a, Myo1e, Mindy2, Gm10642, Zfp280d, Gm27253, Mns1, Tex9, Prtg,
Gm44503, Dnaaf4, Ccpg1, Pierce2, Atosa, Mapk6, Leo1, Tmod2, Scg3, Lrrc1, Elovl5, Fbxo9, Cilk1, Ddx43, ENSMUSG00000090724, Eef1a1, Slc17a5, Cd109, Cdc50a, 4930429F24Rik, Senp6, Irak1bp1, Lca5, Sh3bgrl2, Ibtk,
ENSMUSG00000103715, Ube3d, Dop1a, Cyb5r4, Cep162, Snx14, Syncrip, Snhg5, Minar1, Adamts7, Dipk2a, Gm28424, Trpc1, Atr, 1700065D16Rik, Tfdp2, Rnf7, Nmnat3, Copb2, ENSMUSG00000051074, Mrps22, Foxl2, Foxl2os, Esyt3, 1600029I14Rik,
Armc8, Dzip1l, Slc35g2, Msl2, Cep63, Anapc13, Srprb, Tmem108, Nphp3, Gm33054, Dnajc13, Aste1, Nek11, Atp2c1, Pik3r4, Gm29208, Wdr82, Poc1a, Abhd14b, Abhd14a, Parp3, Rrp9, Tex264, Dcaf1, Rbm15b,
Nprl2, Cyb561d2, Zmynd10, Rassf1, Tusc2, Hyal2, Gm9917, Ifrd2, Gm16343, ENSMUSG00000102324, Rbm5, Camkv, Gm37974, Ip6k1, 4930535L15Rik, Gmppb, Rnf123, Klhdc8b, Lamb2, Usp19, Qars1, Ndufaf3, ENSMUSG00000103103, Dalrd3, Wdr6,
P4htm, Arih2, Ip6k2, Tmem89, Shisa5, Plxnb1, Dhx30, Cspg5, Mir6236, Scap, Kif9, Klhl18, Prss44, Als2cl, Tmie, Pdcd6ip, Clasp2, Fbxl2, Cnot10, Cmtm8, Gpd1l, Azi2, Dlec1, Xylb, Exog,
4930516B21Rik, Scn5a, Wdr48, Gm2449, Gorasp1, Ttc21a, Eif1b, D830035M03Rik, Ctnnb1, Ulk4, ENSMUSG00000110863, Ccdc13, Tcaim, Sacm1l, Lztfl1, Gpkow, Otud5, Slc35a2, Pcsk1n, Hdac6, Suv39h1, Wdr13, Ebp, Rpgr, Med14,
Gm14634, Ddx3x, Chst7, Rp2, Akap17b, Slc25a5, Nkrf, Nkap, Zfp280c, Slc25a14, Firre, Mbnl3, Ccdc160, Phf6, Hprt1, Fgf13, Sox3, ENSMUSG00000087565, Ids, Tmem185a, Cd99l2, Vma21, Prrg3, Cetn2, Nsdhl,
Bcap31, Abcd1, Pdzd4, Tafazzin, Dnase1l1, Fam50a, Zfx, Fam90a1b, Apoo, Gspt2, Spin4, Snx12, Nono, Taf1, Rtl5, Pin4, Pbdc1, Atrx, Magt1, 2810403D21Rik, Brwd3, Nap1l3, Diaph2, Zcchc18, Slc25a53,
Irs4, ENSMUSG00000086426, Phf8, Ribc1, Smc1a, Rragb, Cdkl5, Reps2, Zrsr2, Siah1b, Piga, Fancb, Mospd2, Gemin8, Tceanc, Prps2, Msl3, Rp1, Gm38076, ENSMUSG00000102175, Tcea1, Gm17100, Rgs20, ENSMUSG00000103355, St18,
Gm38008, Sntg1, Adhfe1, Vxn, ENSMUSG00000079671, Sgk3, Mcmdc2, Cops5, Gm38005, Gm37133, Slco5a1, Gm37162, Gm29283, Prdm14, ENSMUSG00000095853, Eya1, ENSMUSG00000054493, Kcnb2, Gm25168, Stau2, Ly96, Gm28755, Gm45784, Gm28756, Tfap2b,
Il17a, Mcm3, Paqr8, ENSMUSG00000093963, Khdc1c, Kcnq5, Gm5696, Ppp1r14bl, Smap1, Sdhaf4, ENSMUSG00000102495, Col19a1, Adgrb3, ENSMUSG00000103004, Gm9884, Gm18776, Gm19028, ENSMUSG00000101726, ENSMUSG00000053185, Gm37906, Dnaaf6rt, ENSMUSG00000086727, Khdrbs2, Gm4785, Gm37591,
Gm37618, ENSMUSG00000102093, Rab23, Gm37905, Bag2, Dst, Mir5103, ENSMUSG00000102336, Ptpn18, Gm28415, Gm8022, Hs6st1, Uggt1, Neurl3, ENSMUSG00000102762, Cnnm4, Ankrd23, Gm42417, Ankrd39, 4933424G06Rik, Gm33533, ENSMUSG00000080054, ENSMUSG00000095944, Unc50, Coa5,
ENSMUSG00000089767, ENSMUSG00000102650, Gm15457, Gm16152, Gm38135, ENSMUSG00000103531, Rnf149, Creg2, ENSMUSG00000097083, Il1rl2, Slc9a2, Tmem182, ENSMUSG00000100178, ENSMUSG00000060424, Pou3f3, Gm20646, Gpr45, Fhl2, Gm37536, ENSMUSG00000090243, Uxs1, ENSMUSG00000101395, Mettl21c, Gm15838, Poglut2,
Bivm, Ercc5, ENSMUSG00000089703, Gulp1, ENSMUSG00000089877, Gm23984, ENSMUSG00000098549, Slc40a1, Dnah7b, Dnah7c, Gm28151, Tmeff2, ENSMUSG00000101702, Gm17767, Gm37535, Myo1b, Gm28177, Nab1, Gm28178, Inpp1, Akap19, Mstn, 1700019A02Rik, Ormdl1, Pms1,
Gm28778, Hecw2, Ankrd44, Gm17971, ENSMUSG00000061863, Gm37382, ENSMUSG00000104310, Gm8581, Aox1, Aox4, Ndufb3, Hycc2, Cflar, Als2, Gm37737, Gm973, 1700122D07Rik, Carf, Cyp20a1, ENSMUSG00000081562, Raph1, ENSMUSG00000083355, Gm11590, Gm11587, ENSMUSG00000089546,
ENSMUSG00000086009, Eef1b2, Ndufs1, Zdbf2, ENSMUSG00000087561, ENSMUSG00000092705, 4933402D24Rik, Gm13751, Gm13754, Mir6899, Mettl21a, Gm28982, Ccnyl1, Idh1, ENSMUSG00000081623, Gm15659, Map2, ENSMUSG00000073656, Unc80, Rpe, Kansl1l, Gm25832, Ikzf2, Spag16, Bard1,
Abca12, Gm28818, Mreg, ENSMUSG00000094655, Tmem169, Pecr, Ankar, Igfbp2, Igfbp5, Gm9553, 6030407O03Rik, Cxcr1, Gm29358, Plcd4, ENSMUSG00000093155, Zfp142, Bcs1l, Rnf25, Stk36, Wnt6, Cdk5r2, Fev, Gm15841, Zfand2b, ENSMUSG00000099204,
Gm28902, Resp18, Des, Speg, Gmppa, Gm15183, Slc4a3, Gm15180, Gm29069, Mir6352, Sgpp2, Farsb, Gm29187, Gm19027, Gm28071, Dock10, Nyap2, Gm37210, Irs1, ENSMUSG00000065055, Mff, ENSMUSG00000097564, Tm4sf20, ENSMUSG00000113880, ENSMUSG00000101784,
Slc19a3, Gm6244, Sphkap, Pid1, Gm37925, Slc16a14, A630001G21Rik, 4933407L21Rik, Spata3, Psmd1, ENSMUSG00000087538, B3gnt7, Gm28626, ENSMUSG00000091806, Ptma, Pde6d, Gm37485, Gm37541, Gm37967, Akp-ps1, Neu2, Inpp5d, ENSMUSG00000103996, Gm52970, Gm52971,
Ugt1a7c, Gm15374, Mroh2a, Hjurp, Trpm8, ENSMUSG00000085420, Gm29538, Glrp1, Gm19589, Gm29336, Gm29335, Sh3bp4, ENSMUSG00000101662, Gm37521, Asb18, Gm38277, Gm28723, ENSMUSG00000098368, ENSMUSG00000101997, Ramp1, Klhl30, Erfe, Gm28381, Gm19085, Gm29101,
Ndufa10, Otos, Rnpepl1, 5033417F24Rik, Kif1a, Mab21l4, Mir6345, Stk25, Gm28536, Thap4, Gm22089, 4930440C22Rik, ENSMUSG00000096585, Slco4c1, Panct2, Macir, B230216N24Rik, Gm24122, Gm29592, Gm15699, Rnf152, Relch, Pign, Phlpp1, Gm20753,
ENSMUSG00000083613, Cdh7, Gm18552, Cntnap5a, Gm17916, Gm28359, Gm28867, Clasp1, Rnu4atac, ENSMUSG00000107722, Gm28882, Mir6346, Gli2, ENSMUSG00000101179, Ralb, Gm3551, ENSMUSG00000101224, En1, Gm15392, Ddx18, Gm37221, Dpp10, Lypd1, Gm37161, Nckap5,
Gm37510, Tmem163, Map3k19, ENSMUSG00000099760, Zranb3, R3hdm1, Gm23902, Cxcr4, Gm38240, ENSMUSG00000100623, Cd55, ENSMUSG00000085526, C4bp, Pigr, Il24, Gm25549, Gm37084, Eif2d, Rassf5, Gm28914, ENSMUSG00000102055, Srgap2, Fam72a, Lemd1, Klhdc8a,
Nuak2, Cntn2, Ppp1r15b, Gm26616, Plekha6, ENSMUSG00000116158, Snrpe, Zbed6, Zc3h11a, Atp2b4, Optc, Gm15851, Prelp, Btg2, Gm38140, Adora1, Ppfia4, Adipor1, Syt2, Ppp1r12b, Gm37677, Lgr6, Ptprv, Gm26642, Shisa4,
Csrp1, Lad1, Tnnt2, Cacna1s, Gm15850, Mroh3, Camsap2, Zfp281, Platr23, ENSMUSG00000097113, Nr5a2, Gm22727, Gm37099, Gm37632, ENSMUSG00000102822, Gm28501, Nek7, ENSMUSG00000099808, Gm37423, Zbtb41, Kcnt2, B3galt2, Glrx2, Uchl5, Ro60,
Gm5262, Brinp3, Gm29514, Gm19891, Gm18505, Gm29020, ENSMUSG00000101457, Pla2g4a, ENSMUSG00000096851, Ivns1abp, ENSMUSG00000100954, Rnf2, ENSMUSG00000100357, 1700025G04Rik, ENSMUSG00000080878, Gm15479, Apobec4, 1700040K01Rik, Lamc2, ENSMUSG00000079138, Gm46246, Gm25588, Npl, C230024C17Rik, Gm28286,
ENSMUSG00000104181, Gm5532, Qsox1, Fam163a, ENSMUSG00000102372, Gm38043, ENSMUSG00000049881, Rasal2, Cryzl2, Sec16b, Gm37848, Tnr, Gm37731, 4930562F07Rik, Gpr52, Gm38329, Gm6177, Gm37729, Zbtb37, Gas5, Gm26224, Gm22489, Gm37634, Cenpl, Dars2,
Gm37638, Suco, Dnm3, ENSMUSG00000066752, Mettl13, Myocos, Fmo1, Mroh9, Mettl18, Firrm, Selp, Gm26685, ENSMUSG00000102389, ENSMUSG00000103383, Gm20743, Gm32569, 4930568G15Rik, Sft2d2, Gm37559, ENSMUSG00000103242, Gm36972, Gm16565, Gm37856, Pou2f1, ENSMUSG00000091393,
ENSMUSG00000096172, Fmo9, Mgst3, Rxrg, Lmx1a, Gm38381, Mir6348, Nuf2, Ccdc190, Gm15852, Gm6345, Spata46, Atf6, ENSMUSG00000053925, Gm10522, Fcgr2b, Mpz, Sdhc, Alyref2, ENSMUSG00000094668, Gm37787, Slamf7, ENSMUSG00000088291, Vangl2, Pex19,
Atp1a4, Igsf8, Kcnj9, Pigm, 4933439K11Rik, Slamf8, ENSMUSG00000088813, Mptx2, Gm7871, Ifi207, Or6p1, ENSMUSG00000094820, Gm38152, Gm26104, Gm36992, Gm37246, Gm37106, ENSMUSG00000102432, ENSMUSG00000073486, Psen2, Gm37984, Parp1, Acbd3, Gm37768, Gm38293,
H3f3a, H3f3aos, Gm37406, Ccdc121rt1, Dnah14, Lbr, Gm37258, Enah, Srp9, Vmn1r1, Gm5706, ENSMUSG00000102234, Gm37069, Capn8, Gm38108, ENSMUSG00000104419, Gm37800, Hlx, Mark1, Gm37662, Rab3gap2, Eprs1, ENSMUSG00000097261, 9630028B13Rik, Tgfb2,
Gm29491, Gm37849, Rrp15, ENSMUSG00000097784, Spata17, Gpatch2, Gm55759, Gm37929, Kcnk2, ENSMUSG00000104507, Gm38122, ENSMUSG00000097925, Smyd2, Prox1, Gm31373, Spata45, Tatdn3, Nsl1, D730003I15Rik, Nenf, Rd3, ENSMUSG00000102915, Sertad4, Hsd11b1, Gm37650,
Camk1g, Gm38022, Mir3962, Cd34, A330023F24Rik, Gm16897, Gm32250, Gm37027, Gm37887, Gm18703, Ppp1r14c, ENSMUSG00000080655, Mthfd1l, ENSMUSG00000082247, Ccdc170, Gm3266, Esr1, ENSMUSG00000094906, Syne1, Mtrf1l, Gm21321, Gm48121, Zc3h12d, Gm48614, Gm30906,
Gm48743, Gm48757, ENSMUSG00000101621, Grm1, Gm48698, Gm48722, Gm48723, Utrn, B230208H11Rik, Zc2hc1b, Phactr2, Fuca2, Adat2, Pex3, Hivep2, Cited2, Txlnb, Gm20655, Heca, Ccdc28a, ENSMUSG00000096977, Gm48297, Arfgef3, Gm32926, ENSMUSG00000110737,
Perp, Tnfaip3, ENSMUSG00000110770, Gm48545, Gm48546, Gm33104, Gm48563, Ifngr1, ENSMUSG00000110958, 4930405J17Rik, ENSMUSG00000111447, Mir6413, Mtfr2, ENSMUSG00000111351, ENSMUSG00000092051, Pde7b, ENSMUSG00000111006, Gm33728, 4930455C13Rik, ENSMUSG00000097107, E030030I06Rik, ENSMUSG00000097352, Slc2a12, Eya4, Gm47843,
Taar3, Taar9, Ccn2, Enpp1, Arg1, ENSMUSG00000112758, Akap7, ENSMUSG00000089048, Gm40617, Epb41l2, Smlr1, Gm29571, Gm36908, ENSMUSG00000112803, Gm9767, Tmem200a, ENSMUSG00000112804, Gm30228, Ptprk, Gm9824, Mtcl3, ENSMUSG00000056316, Rspo3, Gm8767, Cenpw,
Gm48232, Trmt11, Ncoa7, ENSMUSG00000111778, Tpd52l1, Rnf217, Gm47702, Gm47823, Trdn, Gm47929, Rsph4a, Trappc3l, Gm26564, Nt5dc1, ENSMUSG00000111550, Traf3ip2, Gm16364, Gm8899, Traf3ip2os1, Mfsd4b3-ps, Gtf3c6, ENSMUSG00000065870, Snord3a, ENSMUSG00000038491, ENSMUSG00000111108,
Wasf1, Cdc40, Gm47473, Cd164, Ccdc162, Cep57l1, BC048559, Sesn1, Scml4, ENSMUSG00000111293, Gm48671, ENSMUSG00000111171, Gm29245, 9030612E09Rik, Sobp, Pdss2, Gm34481, Gm47926, ENSMUSG00000091358, Gm18669, Atg5, Gm4795, Prep, Gm26016, Popdc3,
Gm15934, Popdc1, Hace1, Gm35430, Gm47568, ENSMUSG00000110843, Gm48123, Sim1, Gm26257, Lilrb4a, Vgll2, ENSMUSG00000088322, Gm47637, Pln, Gm47737, Man1a, Gm16998, Gja1, Gm36595, ENSMUSG00000112825, ENSMUSG00000112327, 4930467K11Rik, Pkib, Smpdl3a, BB019430,
ENSMUSG00000094824, Anapc16, Ascc1, ENSMUSG00000077090, Psap, Gm17455, Cdh23, Gm36750, Pldi, ENSMUSG00000093573, Tbata, Gm48074, Pald1, Nodal, ENSMUSG00000112710, Gm47594, Gm28447, Mir7662, Hk1, Hk1os, Hkdc1, Vps26a, Slc25a16, ENSMUSG00000088674, Gm16135,
Dnajc12, Ctnna3, Lrrtm3, Gm30853, Gm28139, Gm18777, Gm47895, Reep3, ENSMUSG00000112848, Egr2, Zfp365, Arid5b, Gm47078, Cabcoco1, Gm47211, ENSMUSG00000112729, Mrln, Slc16a9, Gm48021, Gm48022, Gm48025, Tfam, ENSMUSG00000112813, ENSMUSG00000112108, ENSMUSG00000112126,
Gm19074, Gm6362, Gm22937, 1700049L16Rik, Gm47060, Gm5778, Adora2a, Gm5779, ENSMUSG00000084622, ENSMUSG00000055872, Gm26402, Smarcb1, Gm867, Vpreb3, Zfp280b, ENSMUSG00000112128, S100b, Gm16240, LOC139637955, 2610028H24Rik, Gm48276, Pcbp3, Gm35721, Slc19a1, Ube2g2,
Krtap12-21, Krtap12-1, 1700009J07Rik, Lrrc3, Trpm2, Icosl, Pwp2, Trappc10, Mir7659, Cstb, ENSMUSG00000112623, Syde1, ENSMUSG00000112021, Gm30400, Tektl1, Spmap2, Madcam1, Cdc34, Hcn2, Prss57, Ptbp1, Mir6910, Gm26602, Kiss1r, R3hdm4,
Arid3a, ENSMUSG00000095615, Atp5f1d, Fam174c, Gamt, Apc2, Gm15124, Gm15123, Mex3d, Mbd3, ENSMUSG00000104429, Jsrp1, Gng7, Diras1, Gm16099, Atcay, Tjp3, Cactin, Gipc3, Tektip1, Celf5, Ncln, Tle2, Gm15917, BC025920,
Gm10778, ENSMUSG00000112381, BC024063, Zfp938, Gm4924, Tdg, ENSMUSG00000112084, Aldh1l2, Gm47245, Gm37908, Gm34184, Gm47253, Nuak1, Gm47962, Rfx4, Mterf2, Gm38575, ENSMUSG00000098852, Pwp1, Rtcb, Fbxo7, ENSMUSG00000097692, Gm24430, Syn3, Gm5174,
1810014B01Rik, Gm16268, 4930555G07Rik, Ascl1, Gm48120, Igf1, Washc3, Gm48108, Ano4, Slc17a8, Bltp3b, 4930534H03Rik, Gm47083, Gm47084, Gm31592, Rmst, Gm24241, Cdk17, Gm17745, Lta4h, Ntrn4it1, Usp44, Fgd6, Vezt, Gm49628,
Ndufa12, Gm4792, Gm16155, Tmcc3, Tmcc3os, Gm48657, ENSMUSG00000088608, Gm29684, Cradd, Socs2, Gm47667, Gm47708, Eea1, Gm48427, Gm33782, Gm8601, Gm48505, Btg1, Gm48507, 4930556N09Rik, 4930525C09Rik, Gm37631, ENSMUSG00000112647, Gm34574, Gm34921,
Gm18409, Csl, Gm35206, Mgat4c, Nts, Gm47220, Gm47226, Ppfia2, Lin7a, Gm29685, Gm47466, Syt1, Gm36935, Zdhhc17, Bbs10, Gm28592, ENSMUSG00000112706, Glipr1, Glipr1l1, Glipr1l3, Caps2, Kcnc2, ENSMUSG00000089934, ENSMUSG00000111883, Tph2,
Lgr5, Ptprr, Best3, Cct2, Yeats4, Gm48772, Gm32365, Mdm2, ENSMUSG00000112711, 4933411E08Rik, ENSMUSG00000112535, ENSMUSG00000104443, Dyrk2, ENSMUSG00000098162, Gm47461, Grip1os3, Grip1os2, Grip1, Gm48118, Gm38141, ENSMUSG00000112716, Wif1, Gm50454, Xpot, Gm35865,
ENSMUSG00000112184, Rxylt1, Gm36041, Mon2, Usp15, ENSMUSG00000099088, Gm4129, Tafa2, Gm19169, 4930503E24Rik, Gm9111, Gm30539, Gm47972, Avil, Agap2, Gm4178, Slc26a10, Dtx3, F420014N23Rik, Gli1, Inhbe, R3hdm2, Shmt2, Sdr9c7, Naca,
Gls2, Apon, Pan2, Nabp2, Gm26347, Smarcc2, Myl6b, Ikzf4, Gm26876, ENSMUSG00000118400, Cdk2, Pym1, Dnajc14, Tmem198b, Gdf11, Rdh5, Itga7, ENSMUSG00000097691, Or6c202, Or10p1, Or6c69b, Or6c69, Or6c69c, Patz1, Pik3ip1,
Gm12592, Limk2, Rnf185, 8430429K09Rik, Gm11945, Selenom, Pes1, Gal3st1, Sec14l4, Gm11955, Rnf215, Gm11958, Gm11032, Ascc2, Nefh, Xbp1, Gm11965, Urgcp, Gm11966, Aebp1, Gm11969, Npc1l1, Ogdh, Gm22123, ENSMUSG00000086839

Transcription factor: Rfx1 (regulatory factor X, 1 (influences HLA class II expression))
